Organism: Mus musculus (genes given as human orthologs)
Source: Harmonizome dataset MPO Gene-Phenotype Associations
Set type: phenotype
Association: gene-phenotype associations from phenotyping studies of knockout mice
Measurement: association by various assays depending on phenotype

Genes (358):
ANGPTL4, PTCH1, MRE11, ABCA2, FAIM, MDM4, MX1, SIRT2, IL12B, SOSTDC1, RPL27A, TNFSF10, MIR451A, HP, PEX7, LGALS3, PARP1, HMGN1, TRPM7, BLMH, IL10, TLR4, PGLYRP1, NPY2R, FAS,
PPARA, TNFRSF1A, SOD3, SNAI2, ADGRV1, SERPINA10, HTT, DRD1, NBN, TLR2, ALS2, RAD54L, VDR, CLEC4D, NOTCH3, ANK1, GSTA3, BRCA2, CLEC4M, KCNJ11, BDKRB2, ATM, PDCD1LG2, BCHE, INSR,
GUCY1A1, MLXIPL, OTC, TP53BP1, TP53, VSIG4, RYR1, BCL2A1, IRAK2, AIFM1, PLD1, TNFRSF14, PNPLA8, RRAGA, LEPR, VIM, CDKN1A, PELI1, NLRP6, RETNLB, PGLYRP3, MDM2, PDE4B, CUZD1, CLEC4E,
C5AR1, CD300A, GAS6, SLCO1B3, PARP2, PPARGC1A, EDN2, TPMT, PIK3CG, RYR2, CPB2, GRM7, HABP2, IL23A, MAP2K3, CAMK2D, RAC2, TIRAP, SLC22A4, APOD, FPR2, MST1R, MBOAT4, PLCL1, PDCD1,
NOD2, RIPK3, FCMR, MYLK3, CASP4, OPRM1, MMP9, KIT, MBTPS1, IVNS1ABP, ERC1, IP6K2, F8, YWHAQ, NOS3, NFKB2, GNAZ, IL25, LTB, DRD2, SDC4, ATP2A2, PPARG, HSPB8, COPS6,
TNXB, BCL3, IL33, HTR7, ING1, ENPP1, KMT2E, GDF15, NPY1R, HTR2C, IRF1, RGS4, RASSF1, PGLYRP2, AMACR, PENK, MGMT, CACNA1A, IFNG, LTA, NCF1, ITGB1BP2, F9, SGCD, NRG1,
ESR2, IL12A, UIMC1, HCST, ADIPOQ, SOCS1, FADS1, NR1H2, DNASE1, EEF2, LAT2, EIF2AK2, PROS1, GCLM, PMAIP1, FYN, PGLYRP4, H2AX, ZNF148, SERPINE1, ANXA1, ADH5, GSTZ1, FFAR2, KCP,
STAT3, AQP4, AGTR2, FADS2, ARX, VTCN1, ACE2, VASN, PGAP3, CAV1, VCL, KCNJ8, CD226, MCPH1, ASGR2, B3GNT6, NRP2, CR2, YIPF6, IL1B, HSPA4L, PROZ, MERTK, KCNK2, AHR,
KLF15, TIMP3, RNF8, HSPA1B, CPA3, TNF, MECOM, MUS81, SLC19A2, GZMB, RHBDD3, NOS1, TRAFD1, GNAI2, TRIM27, CD19, ACHE, FUS, CD44, CCM2L, F3, IFIH1, NPAS4, PCSK1, C3,
TIMP4, GPX3, TXNIP, CYP2E1, SELENOP, UTRN, IL6, SPP1, CAT, TSLP, RAD54B, NFE2L2, PLG, NOS2, RHCG, MDC1, CREB3L3, RB1, GPX4, GLP2R, HMOX2, IRF8, PTGS2, FCER1G, HGFAC,
DUSP1, ING4, CLIC4, CLCN3, DOCK2, SLPI, ERCC1, IL6ST, CFP, SRXN1, MIR144, USP1, MAP3K1, POSTN, CRLF2, LASP1, CNR1, ADAM17, EWSR1, CCL13, DCLRE1A, MPO, CXCR2, KITLG, SPHK1,
CD3E, LY75, ACADVL, JAM2, ABCC10, CYP1A1, KL, PRF1, G6PC3, FABP3, EIF2AK4, FOXO3, MARCO, CX3CR1, SMARCAL1, TGM2, ADH7, SCN5A, REG1B, STIP1, PRKN, NR1H3, RGN, AQP3, PRKDC,
ADORA2B, MUC2, ASGR1, MMP7, F13A1, TP53INP1, ATF6, APBA3, RAF1, SLC4A1, C4A, PARG, F2R, KLK8, TIGAR, RALBP1, IFNGR1, IL27RA, TIMP1, FOXP3, ADH1C, IGHG1, MAPK9, MAP1LC3B, NFE2,
LCN2, ABCB6, CTNNA3, DHX58, ABCC1, BRCA1, ABCC4, CTH, SLC5A7, CHEK2, CERK, A2M, SKIL, RASSF5, PER2, NR1H4, FAH, S1PR3, MAP3K8, BID, PTGS1, LAMA4, PNPLA6, THBD, CCNG1,
ACE, CD36, SOD1, A4GALT, WIF1, C3AR1, TNFAIP3, CLEC7A

Gene set: abnormal sensitivity to induced morbidity/mortality
anomaly in the amount of an external agent required to cause death or diseased state (Mammalian Phenotype Ontology, MP_0020148)
Link: http://www.informatics.jax.org/searches/Phat.cgi?id=MP:0020148
